Gene set: diabetes mellitus, type 1; diabetes mellitus, type 2
Species: Homo sapiens
Database: Harmonizome dataset GAD Gene-Disease Associations
Description: disease cluster belonging to disease group unknown (Genetic Association Database)
Set type: disease
Association: gene-disease associations curated from genetic association studies
Measurement: genetic association by data aggregation from genome-wide association and other genetic association studies

Genes (7):
HNF1A HNF4A HNF1B GCK PAX4 NEUROD1 PDX1
